# xbp1

Organism: Homo sapiens
Source: Harmonizome dataset GeneRIF Biological Term Annotations
Set type: biological term
Association: gene-biological term associations from literature-supported statements describing functions of genes
Measurement: association by literature curation

X-box binding protein 1. This gene encodes a transcription factor that regulates MHC class II genes by binding to a promoter element referred to as an X box. This gene product is a bZIP protein, which was also identified as a cellular transcription factor that binds to an enhancer in the promoter of the T cell leukemia virus type 1 promoter. It may increase expression of viral proteins by acting as the DNA binding partner of a viral transactivator. It has been found that upon accumulation of unfolded proteins in the endoplasmic reticulum (ER), the mRNA of this gene is processed to an active form by an unconventional splicing mechanism that is mediated by the endonuclease inositol-requiring enzyme 1 (IRE1). The resulting loss of 26 nt from the spliced mRNA causes a frame-shift and an isoform XBP1(S), which is the functionally active transcription factor. The isoform encoded by the unspliced mRNA, XBP1(U), is constitutively expressed, and thought to function as a negative feedback regulator of XBP1(S), which shuts off transcription of target genes during the recovery phase of ER stress. A pseudogene of XBP1 has been identified and localized to chromosome 5. [provided by RefSeq, Jul 2008] (NCBI Entrez Gene Database, 7494)

Genes (32):
- ADAM10 (ADAM metallopeptidase domain 10)
- ATF4 (activating transcription factor 4)
- ATF6 (activating transcription factor 6)
- BECN1 (beclin 1)
- CCNA1 (cyclin A1)
- CREBZF (CREB/ATF bZIP transcription factor)
- DDIT3 (DNA damage inducible transcript 3)
- ELL2 (elongation factor for RNA polymerase II 2)
- ERN1 (endoplasmic reticulum to nucleus signaling 1)
- ESR1 (estrogen receptor 1)
- FOXP3 (forkhead box P3)
- HIF1A (hypoxia inducible factor 1 subunit alpha)
- HSPA5 (heat shock protein family A (Hsp70) member 5)
- HTT (huntingtin)
- MBTPS2 (membrane bound transcription factor peptidase, site 2)
- MIR127 (microRNA 127)
- MIR346 (microRNA 346)
- PARK7 (Parkinsonism associated deglycase)
- PAX5 (paired box 5)
- PDIA2 (protein disulfide isomerase family A member 2)
- PPP1R15A (protein phosphatase 1 regulatory subunit 15A)
- PRDM1 (PR/SET domain 1)
- PRKN (parkin RBR E3 ubiquitin protein ligase)
- SENP1 (SUMO specific peptidase 1)
- SPIB (Spi-B transcription factor)
- TAP1 (transporter 1, ATP binding cassette subfamily B member)
- TLR2 (toll like receptor 2)
- TLR4 (toll like receptor 4)
- TMTC3 (transmembrane O-mannosyltransferase targeting cadherins 3)
- TP53 (tumor protein p53)
- TSLP (thymic stromal lymphopoietin)
- XBP1 (X-box binding protein 1)
